# MAPK/MK2

Organism: Homo sapiens
Source: miEAA, TransmiR Transcription factors precursor

microRNAs (1):
- hsa-mir-34c
